Organism: Xenopus laevis
Source: Alliance of Genome Resources disease annotations
Evidence codes: IEA electronic annotation

Associated genes (1):
- crppa.L (CDP-L-ribitol pyrophosphorylase A L homeolog): implicated via orthology, IEA based on CRPPA (Hsa)

Disease: autosomal recessive limb-girdle muscular dystrophy type 2U
An autosomal recessive limb-girdle muscular dystrophy that has material basis in homozygous mutation in the ISPD gene on chromosome 7p21.
Identifier: DOID:0110295
Synonyms: autosomal recessive limb-girdle muscular dystrophy due to ISPD deficiency; LGMD2U; MDDGC7; muscular dystrophy-dystroglycanopathy (limb-girdle) type C7; muscular dystrophy-dystroglycanopathy (limb-girdle), type C, 7; muscular dystrophy limb-girdle type 2U
Parent terms: is a autosomal recessive limb-girdle muscular dystrophy
